Gene list: neuroblastoma
Species: Homo sapiens
Database: Harmonizome dataset GWASdb SNP-Phenotype Associations
Description: A neuroblastic tumor characterized by the presence of neuroblastic cells, the absence of ganglion cells, and the absence of a prominent Schwannian stroma formation.. A common neoplasm of early childhood arising from neural crest cells in the sympathetic nervous system, and characterized by diverse clinical behavior, ranging from spontaneous remission to rapid metastatic progression and death. This tumor is the most common intraabdominal malignancy of childhood, but it may also arise from thorax, neck, or rarely occur in the central nervous system. Histologic features include uniform round cells with hyperchromatic nuclei arranged in nests and separated by fibrovascular septa. Neuroblastomas may be associated with the opsoclonus-myoclonus syndrome. (From DeVita et al., Cancer: Principles and Practice of Oncology, 5th ed, pp2099-2101; Curr Opin Oncol 1998 Jan;10(1):43-51)|A common neoplasm of early childhood arising from neural crest cells in the sympathetic nervous system, and characterized by diverse clinical behavior, ranging from spontaneous remission to rapid metastatic progression and death. This tumor is the most common intraabdominal malignancy of childhood, but it may also arise from thorax, neck, or rarely occur in the central nervous system. Histologic features include uniform round cells with hyperchromatic nuclei arranged in nests and separated by fibrovascular septa. Neuroblastomas may be associated with the opsoclonus-myoclonus syndrome (MeSH). (Experimental Factor Ontology, EFO_0000621)
Link: http://jjwanglab.org/gwasdb/gwasdb2/gwasdb2/go_trait/HP:0003006
Set type: phenotype
Association: gene-phenotype associations by manual GWAS curation
Measurement: genetic association by data aggregation from genome-wide association and other genetic association studies

Genes (62):
- BARD1 (BRCA1 associated RING domain 1)
- CASC15 (cancer susceptibility 15)
- LMO1 (LIM domain only 1)
- HACE1 (HECT domain and ankyrin repeat containing E3 ubiquitin protein ligase 1)
- HSD17B12 (hydroxysteroid 17-beta dehydrogenase 12)
- LIN28B (lin-28 RNA binding posttranscriptional regulator B)
- SLC24A3 (solute carrier family 24 member 3)
- RSRC1 (arginine and serine rich coiled-coil 1)
- CPZ (carboxypeptidase Z)
- XPO4 (exportin 4)
- DDX4 (DEAD-box helicase 4)
- IKZF1 (IKAROS family zinc finger 1)
- CALCOCO2 (calcium binding and coiled-coil domain 2)
- IL31RA (interleukin 31 receptor A)
- DNAH7 (dynein axonemal heavy chain 7)
- LRRC69 (leucine rich repeat containing 69)
- TIAM1 (TIAM Rac1 associated GEF 1)
- ABCA12 (ATP binding cassette subfamily A member 12)
- MORC3 (MORC family CW-type zinc finger 3)
- STIM2 (stromal interaction molecule 2)
- SLC39A10 (solute carrier family 39 member 10)
- LRP1B (LDL receptor related protein 1B)
- DRD1 (dopamine receptor D1)
- SPHKAP (SPHK1 interactor, AKAP domain containing)
- JARID2 (jumonji and AT-rich interaction domain containing 2)
- STK4 (serine/threonine kinase 4)
- PEX14 (peroxisomal biogenesis factor 14)
- RPRD2 (regulation of nuclear pre-mRNA domain containing 2)
- NXPH1 (neurexophilin 1)
- SKIC2 (SKI2 subunit of superkiller complex)
- NR5A2 (nuclear receptor subfamily 5 group A member 2)
- PNLIP (pancreatic lipase)
- SLC22A4 (solute carrier family 22 member 4)
- GLCCI1 (glucocorticoid induced 1)
- ATF6 (activating transcription factor 6)
- NRSN1 (neurensin 1)
- NKAIN3 (sodium/potassium transporting ATPase interacting 3)
- UGT1A10 (UDP glucuronosyltransferase family 1 member A10)
- IRF4 (interferon regulatory factor 4)
- TOX (thymocyte selection associated high mobility group box)
- SH3YL1 (SH3 and SYLF domain containing 1)
- ABCC13 (ATP binding cassette subfamily C member 13 (pseudogene))
- SLC67A1-AS (SLC67A1 antisense RNA)
- MAMDC2 (MAM domain containing 2)
- LOC285768
- DDAH1 (dimethylarginine dimethylaminohydrolase 1)
- SDK1 (sidekick cell adhesion molecule 1)
- KCTD10 (potassium channel tetramerization domain containing 10)
- MED13L (mediator complex subunit 13L)
- KCNK10 (potassium two pore domain channel subfamily K member 10)
- MMAB (metabolism of cobalamin associated B)
- SLC38A9 (solute carrier family 38 member 9)
- UBE3B (ubiquitin protein ligase E3B)
- ARHGAP26 (Rho GTPase activating protein 26)
- TTLL6 (tubulin tyrosine ligase like 6)
- SFTA3 (surfactant associated 3)
- DLGAP1 (DLG associated protein 1)
- PLSCR3 (phospholipid scramblase 3)
- MSRA (methionine sulfoxide reductase A)
- EXT1 (exostosin glycosyltransferase 1)
- MVK (mevalonate kinase)
- DGKI (diacylglycerol kinase iota)
